ZNF30 (zinc finger protein 30)
Homo sapiens, ChEA3 tissue library, prostate

Content: genes co-expressed with the factor in samples of this tissue

Co-expressed genes (300):
RP11-468N14.1, XKRYP6, RP11-704M14.2, SERPINA9, EGF, UGT2B25P, PRAC1, DAPL1, MTCP1, XKRYP4, XKRYP5, SPIN4, EPB41L4B, NOX1, FOXB2, KISS1R, USP9YP19, GDPD1, SAA2, UBE2E1, ERLIN2, RP11-665E10.5, COX11, LOC401913, NUP58,
ISX, ETV4, INSIG2, RPL39, H2AP, CTC-458A3.1, BBS4, SERPINA12, NDUFV2, DLG2, EGLN3, TMTC4, ERAS, TRIQK, TPPP3, HACD2, RP11-154D3.1, TBC1D3, RP11-451J24.1, ENOX1, XPO6, RHBDD3, PPP1R12BP2, FRS3, POLR2M,
RP11-618I10.3, C9orf43, USP9YP13, TMEM45B, GGCT, TBKBP1, SMYD3, TNFRSF11A, GLO1, FAM162A, C19orf18, RP11-790I12.6, UGT2B11, B4GALNT4, CDK5R1, XKRX, NKX2-2, AC009947.2, NR0B1, CTD-2521M24.13, CNOT8, POLR1D, RHOT1, SCNN1B, COX5BP6,
PSMD13, MT1P3, ZNF792, DLG3, SAA3P, LYPLA1, RP11-385M4.2, LYPD6, RRN3, PES1, WDR13, ERI2, UGT2B28, NRN1, SMARCE1, DYRK4, PLPP5, LAS1L, UBE2G1, CBX8, SNX4, USP43, GTF3A, ZSCAN1, RPL36A,
TSPY12P, CH507-9B2.3, PDXP, PDE8B, MTIF3, GPRIN2, TAF9B, NT5M, OFD1P9Y, CPAP, FAM13A, OFD1P10Y, NFYB, TMX2, MYT1, AK3, FAM81A, SAYSD1, SNRPA1, RBMY2HP, AC007322.7, INPP5J, RP11-96J19.4, FPR3, WWP1,
RASSF3, H2AC25, RBMY2AP, IL9R, ELOCP17, CHST2, IFI27, OXCT1, CAPRIN2, AC006033.22, METTL26, CRYBA4, BECN1, DCTN4, VASN, ASH2L, GNRH2, MAGEB17, VBP1, PPP6C, ISCA1, MMP20, MAPK8IP2, ZNF385B, RP11-1036E20.7,
USP18, FGF7P2, TTLL12, PIERCE1, PRR22, TRABD, RBM3, CDK20, UGT2B24P, ADGRF5, AC007274.5, RPL27, CKB, AC007325.4, UQCC6, BTG1, CCDC117, RP1-261G23.4, SPIN3, COPRS, BLMH, CAMKK1, YEATS4, RPL23, SULT4A1,
DHX40, DDHD2, EIF3D, SNTA1, PYURF, RP11-427G18.1, GLOD4, FKBP3, PEX12, CCNG1, TMED2, RCBTB1, SNRPD3, IPO8, PATZ1, UBE2N, NTHL1, TTLL1, WDR45B, ZNF653, IGLVIVOR22-1, HDHD5, SMCO4, PDK1, ODAD4,
NME3, UAP1, JADE3, EML1, TOP3A, TXNRD3, ZBTB14, RPL9P29, F5, TBX1, RBMY2YP, NDUFAB1, SCOC, HSF2, SPAG4, ACAT1, UTP18, CPT1A, PCSK4, VAMP7, RAB39B, PPP1R12BP1, PDHX, SSX2IP, TMEM135,
PACSIN2, STRAP, BRSK2, CLNS1A, RPL17, FBP1, PBX4, LYPLAL1, INTS10, UBFD1, BST2, SNX16, RMI1, RP11-115N12.1, TRBV21OR9-2, MRPL45, PSMD10, CD276, CYP4F23P, UBE2V2, ABHD10, SLC25A14, FECH, HNRNPA1P27, TUT1,
ALDOC, AFG3L2, RP1-127L4.10, GID8, RP11-677M14.5, PRELID3B, PSMA1, ST13, CCDC47, TRGJP2, RP11-388K12.3, TXNL4A, AC000041.10, NT5C3B, ALKBH5, RPL6, SLC9A5, TIGD7, MTMR6, SPG21, ATXN10, ECSIT, TMEM141, PRPSAP2, NDUFAF8,
RP11-159D12.5, TIGD3, FSCN2, MRPL54, ATG4A, LNX2, ARMC12, PDCL, RP6-24A23.6, EEF1A2, AMZ2, RAD23B, NAP1L1, SLC5A1, MRPL23, SLC5A12, RNF19BPY, ALG1L1P, IL17D, FOXRED1, FAM174B, RFTN1P1, TMEM263, ETFRF1, UQCRC2
